GO term: karyogamy involved in conjugation with cellular fusion
Species: Saccharomyces cerevisiae S288C
Database: Gene Ontology annotations
Description: During sexual reproduction, the creation of a single nucleus from multiple nuclei as a result of fusing the lipid bilayers that surround each nuclei. This occurs after cytogamy.
Identifier: GO:0000742
Parent terms: is a karyogamy; part of conjugation with cellular fusion
Aspect: biological process
Evidence codes: IBA biological aspect of ancestor; IEA electronic annotation; IGI genetic interaction; IMP mutant phenotype

Genes annotated directly (15):
- OSH3 (oxysterol-binding protein related protein OSH3): involved in, IGI with XRN1 PMID:12054531
- KAR2 (Hsp70 family ATPase KAR2): involved in, IMP PMID:10069807
- SPC110 (Spc110p): involved in, IGI with CMD1 PMID:12836012; IMP PMID:12836012
- CIK1 (Cik1p): involved in, IMP PMID:1644287; IMP PMID:8106549
- PRM3 (pheromone-regulated protein PRM3): involved in, IMP PMID:12514182; IMP PMID:19297527
- GPA1 (guanine nucleotide-binding protein subunit alpha): involved in, IMP PMID:19386762
- PRM2 (pheromone-regulated protein PRM2): involved in, IMP PMID:17101777
- JEM1 (Jem1p): involved in, IMP PMID:10069807
- KAR1 (Kar1p): involved in, IMP PMID:1607389
- KAR4 (Kar4p): involved in, IMP PMID:8754797
- FUS2 (Fus2p): involved in, IMP PMID:7559752
- BIK1 (Bik1p): involved in, IMP PMID:2277073
- CMD1 (calmodulin): involved in, IGI with SPC110 PMID:12836012; IMP PMID:12836012
- KAR3 (Kar3p): involved in, IMP PMID:2138512
- KAR5 (Kar5p): involved in, IMP PMID:10069807; IEA; IBA
